# methylglutaconyl-CoA hydratase activity

Organism: Homo sapiens
Source: Gene Ontology annotations
Aspect: molecular function
Evidence codes: IBA biological aspect of ancestor; IDA direct assay; IEA electronic annotation

Catalysis of the reaction: (S)-3-hydroxy-3-methylglutaryl-CoA = trans-3-methylglutaconyl-CoA + H2O.

Genes annotated directly (1):
- AUH (AU RNA binding methylglutaconyl-CoA hydratase): enables, IDA PMID:16640564; IEA; IBA

Identifier: GO:0004490
Parent terms: is a hydro-lyase activity
